Set: ovine
Species: Homo sapiens
Database: Harmonizome dataset GeneRIF Biological Term Annotations
Set type: biological term
Association: gene-biological term associations from literature-supported statements describing functions of genes
Measurement: association by literature curation

Genes (9):
CRYM, DIABLO, ESR1, FGF10, FGF2, INHBA, LIPE, PRR15, TLR4
